Organism: Danio rerio
Source: FishEnrichr library Anatomy GeneRIF Predicted zscore
Set type: genes predicted for the term from their co-expression with genes already linked to it

Genes (40):
acvrl1 adgrg6 aldh1a2 atf3 cav1 ccdc80 cd2ap cebpa cemip2 cfl1l cldnb col12a1a crabp2a dusp6 ehd1b f3b fn1a hmcn2 hps5 itga8 jupa ltbp3 lum mpx mvp
myh9a myo1cb net1 pak2a pdgfra plxnb2a.1 prdm1a prdm5 ptgs2a rnf213a scarb2a spi1b sulf1 wls yap1

Gene set: caudal hematopoietic tissue
